Compound: chelerythrine
Species: Homo sapiens
Database: DSigDB
Evidence: PubChem bioassay activity

Targets (15):
- ATXN2 (ataxin 2): Potency 5.6234 uM
- GLS (glutaminase): Potency 3.1623 uM
- STK33 (serine/threonine kinase 33)
- TDP1 (tyrosyl-DNA phosphodiesterase 1): Potency 1.2636 uM
- CYP2C19 (cytochrome P450 family 2 subfamily C member 19): Potency 10.0 uM
- CYP1A2 (cytochrome P450 family 1 subfamily A member 2)
- THPO (thrombopoietin): Potency 1.9953 uM
- MAPT (microtubule associated protein tau): Potency 15.8489 uM
- IDH1 (isocitrate dehydrogenase (NADP(+)) 1)
- TP53 (tumor protein p53): Potency 5.0119 uM; Potency 12.5893 uM
- GAPDH (glyceraldehyde-3-phosphate dehydrogenase)
- VDR (vitamin D receptor): Potency 28.1838 uM
- RGS4 (regulator of G protein signaling 4): Potency 6.7016 uM
- EHMT2 (euchromatic histone lysine methyltransferase 2): Potency 16.8336 uM
- NFKB1 (nuclear factor kappa B subunit 1): Potency 11.2202 uM
